# L-glutamate import across plasma membrane

Organism: Mus musculus
Source: Gene Ontology annotations
Aspect: biological process
Evidence codes: IBA biological aspect of ancestor; IDA direct assay; IEA electronic annotation; IMP mutant phenotype; ISO sequence orthology; ISS sequence or structural similarity

The directed movement of L-glutamate from outside of a cell, across the plasma membrane and into the cytosol.

Genes annotated directly (9):
- Arl6ip5 (ADP-ribosylation factor-like 6 interacting protein 5): acts upstream of or within negative effect, IDA PMID:12119102
- Psen1 (presenilin 1): acts upstream of or within positive effect, IMP PMID:15009636
- Slc1a1 (solute carrier family 1 (neuronal/epithelial high affinity glutamate transporter, system Xag), member 1): acts upstream of or within, IDA PMID:11030592; IMP PMID:15140926; IDA PMID:16858406; IMP PMID:16858406; 1 more | involved in, ISS; IEA; ISO
- Slc7a11 (solute carrier family 7 (cationic amino acid transporter, y+ system), member 11): acts upstream of or within, IMP PMID:21490221
- Slc1a6 (solute carrier family 1 (high affinity aspartate/glutamate transporter), member 6): involved in, ISS; ISO; IEA
- Slc1a2 (solute carrier family 1 (glial high affinity glutamate transporter), member 2): acts upstream of or within, IMP PMID:15140926 | involved in, IDA PMID:9373176; ISS; IBA; IEA; 1 more
- Ntsr1 (neurotensin receptor 1): involved in, ISO; IEA
- Slc1a3 (solute carrier family 1 (glial high affinity glutamate transporter), member 3): acts upstream of or within, IMP PMID:15140926; IMP PMID:19766171 | involved in, ISS; IBA; ISO; IEA
- Grm1 (glutamate receptor, metabotropic 1): acts upstream of or within, IDA PMID:15140926

Further genes annotated to more specific terms (2):
Kcnj10, Cln8

Identifier: GO:0098712
Synonyms: L-glutamate import into cell; L-glutamate(1-) import into cell
Parent terms: is a L-glutamate transmembrane transport; is a amino acid import across plasma membrane
Child terms with annotated genes: glutamate reuptake (2)
